# tail

Organism: Homo sapiens
Source: Harmonizome dataset GeneRIF Biological Term Annotations
Set type: biological term
Association: gene-biological term associations from literature-supported statements describing functions of genes
Measurement: association by literature curation

The rear end or a process or prolongation of the rear end of the body of an animal. (BRENDA Tissue and Enzyme Source Ontology, BTO_0001348)

Genes (396):
ABCC6, ACAN, ACTA1, ACTC1, ACTG1, ACTN4, ADAM15, ADAM19, ADRA2C, ADRB1, ADRB2, AGT, AGTR1, ALOX5, ANTXR1, AP2M1, APEX1, APP, ARF1, ARF6, ARFGEF1, ARID5B, ARL2, ARRB2, ASAP1,
ATG4B, ATP7B, ATRX, AURKB, AVPR2, BACE1, BAX, BCAM, BCL2, BCL2L1, BCL9, BLM, BRD2, BRIP1, BST2, BTK, BTNL2, C1QBP, C5AR1, CA2, CA9, CACNA1C, CADM1, CALCR, CALM1,
CAPN2, CAST, CATSPER3, CATSPER4, CBL, CCKBR, CD151, CD1D, CD28, CD2AP, CD34, CD36, CD3E, CD4, CD44, CD74, CDC34, CDC37, CDH1, CDH5, CDK9, CDKL5, CFL1, CHMP1B, CHRM3,
CLCN1, CLCN5, CLDN4, CLTC, CNR2, CORIN, CR2, CRB2, CRHR1, CRKL, CRY1, CSMD1, CSMD2, CSMD3, CSNK2A1, CTNNB1, CTNND1, CTSZ, CUL1, CX3CL1, CXCR4, CYBB, DAPK1, DBN1, DCAF1,
DDX11, DEFB126, DES, DLG1, DNMT3L, DOCK2, DOK1, DRC2, DRD1, DSP, DYNC1H1, DYNLL2, EDNRB, EGFR, EIF1AY, EIF5, ELAVL4, ELMO1, ELN, ERBB4, ERG, FABP3, FADD, FASLG, FBXO5,
FCGR1A, FCGRT, FDPS, FERMT2, FFAR4, FGFR2, FHL2, FLNA, FLT4, FNBP1L, FOLR1, FPR1, FRAS1, FRMD5, GDAP1, GET3, GFAP, GJA5, GLRA1, GNA12, GP1BA, GP6, GPRASP1, GRIK2, GRIN1,
GRIN2A, GRIN2B, GRIP1, GRK2, GRK3, GRK6, H1-1, H1-2, H1-3, H2AX, H2AZ1, H3-3A, H3-4, H4C16, HCAR2, HCK, HCN2, HCN4, HGS, HLA-A, HLA-DRA, HLA-F, HLA-G, HMGA2, HMGB1,
HNF1B, HOOK1, HPD, HSP90AA2P, HTR2A, HTR2C, ICAM1, IFNB1, IL1RAP, IRF3, ITCH, ITGA1, ITGA2, ITGA2B, ITGA4, ITGAL, ITGB1, ITGB2, ITGB3, ITGB5, ITGB7, IYD, JUN, KAT6A, KAT7,
KCNH2, KCNMA1, KCNQ4, KDM1A, KEL, KHDRBS1, KIF18A, KIF1C, KIF21A, KIF5B, KIR2DL1, KMT5A, KMT5AP1, KRT5, LARP1, LCK, LDLR, LDLRAP1, LGALS3, LMAN1, LMNA, LMNB1, LRP1, LRP12, LRP1B,
LTB4R, MAP1LC3A, MAPK1, MAPK7, MAPT, MARK2, MC2R, MC4R, MCHR1, MCL1, MCOLN1, MCPH1, MDC1, MICA, MLNR, MMP1, MMP14, MRC1, MTNR1A, MTNR1B, MUC1, MUSK, MYC, MYH10, MYH6,
MYH9, MYL2, MYO10, MYO5A, MYO5B, MYO5C, MYO6, NCK2, NCS1, NDC80, NEDD4, NEFH, NEWENTRY, NF2, NFKB2, NHERF1, NME2, NOX1, NOX4, NOX5, NPM1, NPY2R, NTHL1, NUDT1, NUF2,
NUMA1, NUP98, OCLN, OXA1L, P2RX7, P2RY1, PABPC1, PARN, PAWR, PBRM1, PCLO, PDGFRB, PDZK1, PEX19, PEX26, PIN1, PINK1, PKD1, PKD2, PLD1, PMAIP1, PNPT1, POT1, PPL, PPP1R14A,
PRKCB, PRKD2, PRMT6, PRSS27, PSEN1, PTAFR, PTCRA, PTEN, PTGDR2, PTGS2, PTH1R, PTK2, PTPRC, PXN, PYGO1, RAB27A, RAB32, RAB38, RAB43, RCC1, RCOR1, RHOG, ROCK1, RPS6KA1, RUVBL1,
RUVBL2, RXFP1, RYR2, S100A9, SELL, SELP, SERPINB5, SH3KBP1, SHC1, SHC3, SLBP, SLC28A3, SLC2A4, SLC30A5, SLC30A6, SLC31A1, SLC36A1, SLC4A1, SLC4A4, SLC5A6, SLC9A1, SLN, SMAD1, SMARCA5, SNAI1,
SNCA, SNCG, SNX17, SPAST, SREBF1, SRP68, SRP72, SRY, SSB, SSTR2, STING1, SUMO1, SUPV3L1, TBK1, TCP11, TFAM, TFPI2, TGM2, THAP1, THBS1, TIGIT, TIMD4, TLN1, TLR9, TNFRSF10C,
TNRC6A, TPPP, TRAF3, TTK, TUBB, TUBB1, TUT4, UBC, UBR3, UBXN6, UHRF1, USB1, VCAN, VCL, VIM, VIPR1, VPS29, WDR5, WRN, YWHAZ, ZMPSTE24
